TBL1XR1 (TBL1X/Y related 1) (part 3 of 4)
Homo sapiens, GTRD 20.06

Method: at least one ChIP-seq meta-cluster of the factor in the promoter, -1000 to +100 bp from the transcription start site

Bound genes, continued:
ISG20L2, ISL2, ISLR2, ISOC1, IST1, ISY1, ISY1-RAB43, ISYNA1, ITCH, ITFG1, ITFG2, ITFG2-AS1, ITGA2B, ITGA3, ITGA5, ITGA7, ITGAE, ITGAL, ITGAV, ITGB1, ITGB1-DT, ITGB1BP1, ITGB2, ITGB3BP, ITGB7,
ITGB8, ITIH4, ITM2C, ITPK1, ITPKC, ITPR1, ITPR1-DT, ITPR2, ITSN2, IVNS1ABP, IZUMO4, JADE1, JADE2, JAG1, JAGN1, JAML, JARID2, JARID2-AS1, JCHAIN, JMJD1C, JMJD4, JMJD6, JMJD8, JMY, JOSD1,
JOSD2, JPT1, JPX, JRK, JSRP1, JTB, JTB-DT, JUN, JUNB, JUND, KANK2, KANSL1, KANSL1-AS1, KANSL3, KARS1, KAT14, KAT5, KAT6A, KAT6B, KAT8, KATNAL1, KATNAL2, KATNB1, KATNBL1, KATNIP,
KAZN, KBTBD11-OT1, KBTBD2, KBTBD4, KBTBD6, KBTBD6-DT, KBTBD7, KCNAB2, KCNB1, KCNC3, KCNH1, KCNH2, KCNH4, KCNH8, KCNIP2-AS1, KCNK1, KCNQ1OT1, KCNQ2, KCNRG, KCP, KCTD1, KCTD10, KCTD13, KCTD14, KCTD16,
KCTD18, KCTD2, KCTD20, KCTD21, KCTD5, KCTD6, KDELR1, KDELR2, KDM1A, KDM2A, KDM3A, KDM3B, KDM4A, KDM4B, KDM4D, KDM5A, KDM5B, KDM5C, KDM6A, KDM6B, KDM7A, KDM7A-DT, KDM8, KDSR, KEAP1,
KEL, KHK, KHNYN, KHSRP, KIAA0232, KIAA0319L, KIAA0513, KIAA0586, KIAA0753, KIAA0825, KIAA0930, KIAA1143, KIAA1191, KIAA1217, KIAA1328, KIAA1586, KIAA1671, KIAA2013, KICS2, KIF13A, KIF15, KIF16B, KIF1B, KIF20A, KIF20B,
KIF21A, KIF22, KIF23, KIF23-AS1, KIF2A, KIF2C, KIF3B, KIF3C, KIF4A, KIF6, KIF9, KIFC1, KIFC2, KIFC3, KIN, KIZ, KLB, KLC1, KLC2, KLC4, KLF1, KLF10, KLF11, KLF13, KLF2,
KLF2-DT, KLF6, KLF7, KLHDC10, KLHDC2, KLHDC3, KLHDC4, KLHDC8B, KLHDC9, KLHL12, KLHL18, KLHL20, KLHL21, KLHL28, KLHL38, KLHL5, KLHL6, KLHL7, KLK2, KLKP1, KLLN, KLRK1-AS1, KMT2A, KMT2B, KMT2C,
KMT2E, KMT5A, KMT5B, KMT5C, KNL1, KNOP1, KNTC1, KPNA1, KPNA2, KPNA5, KPNA6, KPNA7, KPNB1, KPNB1-DT, KPTN, KRABD2, KRABD3, KRABD4, KRABD5, KRAS, KRI1, KRIT1, KRR1, KRT10, KRT10-AS1,
KRT18, KRT7, KRT7-AS, KRT77, KRT8, KRTAP2-4, KRTAP3-1, KRTAP5-7, KRTCAP3, KSR1, KYAT1, KYAT3, L2HGDH, L3MBTL1, LACTB, LACTB2, LACTB2-AS1, LAMP1, LAMP2, LAMP3, LAMTOR2, LAMTOR3, LAMTOR4, LAMTOR5, LAMTOR5-AS1,
LANCL2, LAP3, LAPTM4B, LARP1, LARP1B, LARP4, LARP4B, LARP4B-DT, LARP7, LARS1, LARS2, LAS1L, LASP1, LATS1, LATS2, LBH, LBX2-AS1, LCAT, LCDR, LCK, LCLAT1, LCN8, LCOR, LCORL, LCT-AS1,
LDAH, LDHA, LDLR, LDLRAD4, LDLRAP1, LEAP2, LEMD2, LEMD3, LEO1, LEPROTL1, LETM2, LETMD1, LGALS3BP, LGALS8, LGALSL, LGI4, LGMN, LGR4, LGR5, LIAS, LIG4, LILRB1, LIMD1, LIMD2, LIME1,
LIMK2, LIMS1, LIN28B, LIN37, LIN52, LIN54, LINC-PINT, LINC00112, LINC00200, LINC00240, LINC00242, LINC00339, LINC00467, LINC00479, LINC00494, LINC00607, LINC00612, LINC00620, LINC00652, LINC00654, LINC00656, LINC00662, LINC00665, LINC00667, LINC00680,
LINC00853, LINC00857, LINC00869, LINC00881, LINC00886, LINC00896, LINC00933, LINC00957, LINC00958, LINC00964, LINC00973, LINC01011, LINC01038, LINC01089, LINC01098, LINC01124, LINC01126, LINC01128, LINC01132, LINC01134, LINC01144, LINC01152, LINC01234, LINC01258, LINC01270,
LINC01271, LINC01275, LINC01293, LINC01300, LINC01347, LINC01348, LINC01353, LINC01366, LINC01409, LINC01426, LINC01431, LINC01433, LINC01460, LINC01480, LINC01485, LINC01506, LINC01524, LINC01531, LINC01535, LINC01547, LINC01558, LINC01585, LINC01623, LINC01629, LINC01635,
LINC01671, LINC01767, LINC01794, LINC01820, LINC01843, LINC01909, LINC01929, LINC01962, LINC01970, LINC02028, LINC02029, LINC02090, LINC02139, LINC02159, LINC02166, LINC02174, LINC02259, LINC02274, LINC02288, LINC02321, LINC02352, LINC02356, LINC02363, LINC02366, LINC02391,
LINC02453, LINC02482, LINC02569, LINC02572, LINC02577, LINC02579, LINC02593, LINC02608, LINC02613, LINC02642, LINC02709, LINC02733, LINC02734, LINC02739, LINC02764, LINC02772, LINC02777, LINC02800, LINC02846, LINC02851, LINC02863, LINC02898, LINC02901, LINC02909, LINC02980,
LINC02983, LINC02984, LINC02987, LINC03009, LINC03011, LINC03034, LINC03062, LINC03064, LINC03100, LINC03143, LINC03146, LINS1, LIPE, LIPT1, LIPT2, LIPT2-AS1, LITAF, LITAFD, LITATS1, LIX1L-AS1, LLGL2, LMAN1, LMBR1, LMBRD1, LMBRD2,
LMF2, LMNA, LMNB1, LMNB1-DT, LMNB2, LMO2, LMO7, LMTK2, LNC-LBCS, LNCATV, LNCMB1, LNCOC1, LNP1, LNPEP, LNPK, LOC100128362, LOC100128548, LOC100130357, LOC100288637, LOC100419318, LOC100505942, LOC100505985, LOC100507053, LOC100507250, LOC100652758,
LOC100996437, LOC101926907, LOC101927018, LOC101927259, LOC101927344, LOC101927702, LOC101927993, LOC101928008, LOC101928053, LOC101928450, LOC101928565, LOC101929270, LOC101929408, LOC101929566, LOC101929609, LOC102723324, LOC102723834, LOC102724087, LOC102724877, LOC105369167, LOC105369728, LOC105370047, LOC105370777, LOC105371240, LOC105371734,
LOC105371773, LOC105372165, LOC105372295, LOC105372480, LOC105372705, LOC105372738, LOC105373418, LOC105373496, LOC105375743, LOC105375878, LOC105376314, LOC105376892, LOC105377134, LOC105379327, LOC107984643, LOC107984948, LOC122526780, LOC124900179, LOC124900275, LOC124900322, LOC124900352, LOC124900375, LOC124900399, LOC124900414, LOC124900430,
LOC124901355, LOC124901405, LOC124901582, LOC124902280, LOC124902629, LOC124902769, LOC124902860, LOC124903031, LOC124903629, LOC124903667, LOC124904154, LOC124904522, LOC124904642, LOC124904795, LOC124904890, LOC124904917, LOC124905134, LOC124905170, LOC124906348, LOC124906712, LOC124909376, LOC127814295, LOC388282, LOC730098, LOC730668,
LOH12CR2, LONP1, LONP2, LONRF1, LONRF3, LOX, LOXL3, LPCAT3, LPIN2, LRBA, LRCH3, LRCH4, LRFN4, LRG1, LRGUK, LRIF1, LRIG1, LRIG2, LRIG3, LRIG3-DT, LRP12, LRP2BP, LRP3, LRP4, LRP4-AS1,
LRP6, LRPAP1, LRPPRC, LRRC1, LRRC14, LRRC27, LRRC28, LRRC37A3, LRRC37A5P, LRRC40, LRRC41, LRRC46, LRRC47, LRRC4C, LRRC51, LRRC57, LRRC58, LRRC59, LRRC61, LRRC71, LRRC74B, LRRC75B, LRRC8A, LRRC8C, LRRC8C-DT,
LRRC8E, LRRFIP2, LRRIQ1, LRSAM1, LRWD1, LSG1, LSM11, LSM12, LSM14A, LSM14B, LSM2, LSM5, LSM7, LSP1, LSR, LSS, LTA4H, LTAP1, LTBP1, LTBP2, LTBP3, LTBP4, LTN1, LTO1, LUC7L,
LUC7L2, LUC7L3, LUCAT1, LY6G5C, LY9, LYL1, LYN, LYNX1, LYPD5, LYRM1, LYRM4, LYSET, LYSMD1, LYSMD3, LZIC, LZTFL1, LZTR1, LZTS2, LZTS3, MAB21L3, MACC1, MACF1, MACO1, MACROH2A1, MAD1L1,
MAD2L1, MAD2L1BP, MAD2L2, MADCAM1, MADD, MAF1, MAFA, MAFB, MAFF, MAFG, MAFK, MAGEA12, MAGEB2, MAGOH, MAGOH-DT, MAGOHB, MAIP1, MALAT1, MALSU1, MALT1, MAML2, MAMSTR, MAN1A1, MAN1A2, MAN1B1,
MAN1B1-DT, MAN2A2, MAN2C1, MANBAL, MANEA, MANEA-DT, MAP1LC3B, MAP2, MAP2K1, MAP2K2, MAP2K3, MAP2K5, MAP2K5-DT, MAP2K7, MAP3K1, MAP3K11, MAP3K12, MAP3K13, MAP3K2, MAP3K5, MAP3K6, MAP3K7, MAP3K8, MAP4K3, MAP4K3-DT,
MAPK1, MAPK13, MAPK14, MAPK6, MAPK6-DT, MAPK8IP3, MAPKAP1, MAPKAPK3, MAPKAPK5, MAPKAPK5-AS1, MAPKBP1, MAPRE1, MAPT, MARCHF10, MARCHF2, MARCHF3, MARCHF5, MARCHF6, MARCHF6-DT, MARCHF7, MARCHF8, MARF1, MARK4, MARS1, MARVELD2,
MASP1, MAST2, MAST4, MASTL, MAT2A, MATCAP2, MATR3, MAU2, MAX, MAZ, MB21D2, MBD2, MBD5, MBD6, MBIP, MBL2, MBLAC1, MBLAC2, MBNL1, MBNL2, MBOAT1, MBOAT7, MBTPS2, MC3R, MCAT,
MCCC1, MCEE, MCL1, MCM10, MCM3AP, MCM3AP-AS1, MCM4, MCM7, MCM8, MCM8-AS1, MCMBP, MCOLN1, MCPH1, MCPH1-DT, MCRIP1, MCRIP2, MCRS1, MCTP1, MCTS2, MDC1, MDH1, MDH2, MDK, MDM2, MDM4,
MDN1, MDP1, ME1, MEA1, MEAF6, MECOM, MECR, MED13, MED14, MED15, MED16, MED18, MED19, MED20, MED22, MED23, MED26, MED27, MED28, MED28-DT, MED30, MED4, MED6, MED8, MED9,
MEF2A, MEF2C, MEF2C-AS1, MEF2D, MEGF8, MEGF9, MEIS1, MEIS2, MELTF, MEMO1, MEN1, MEPCE, MERTK, MESD, METAP1, METAP1D, Metazoa_SRP, METTL1, METTL13, METTL14, METTL14-DT, METTL15, METTL17, METTL18, METTL21A,
METTL22, METTL23, METTL25, METTL25B, METTL26, METTL2A, METTL2B, METTL3, METTL4, METTL5, METTL8, METTL9, MEX3A, MEX3B, MFAP1, MFAP3, MFF, MFF-DT, MFGE8, MFN2, MFNG, MFSD1, MFSD11, MFSD6, MFSD8,
MGAT1, MGAT2, MGAT4A, MGAT5, MGAT5B, MGLL, MGRN1, MGST2, MHENCR, MIA2, MIA2-AS1, MIA3, MIAT, MIATNB, MIB2, MICA, MICAL2, MICAL3, MICOS10, MICOS10-DT, MICOS13, MICU1, MICU2, MID1IP1, MIDEAS,
MIDN, MIEF1, MIEN1, MIER2, MIF, MIF4GD, MIF4GD-DT, MIGA1, MIIP, MILR1, MIMS1, MINCR, MINDY3, MINK1, MIPEP, MIPEPP3, MIR1205, MIR1207, MIR1208, MIR1284, MIR1302-3, MIR130AHG, MIR132, MIR142HG, MIR153-1,
MIR1538, MIR17HG, MIR191, MIR193BHG, MIR194-2HG, MIR196A1, MIR212, MIR223HG, MIR22HG, MIR300, MIR3143, MIR3181, MIR3188, MIR3189, MIR3190, MIR3193, MIR320A, MIR339, MIR3613, MIR3622B, MIR3678, MIR3681HG, MIR375, MIR3928, MIR4258,
MIR4276, MIR4425, MIR4435-2HG, MIR4437, MIR4441, MIR4449, MIR4453HG, MIR4458HG, MIR4462, MIR4470, MIR4479, MIR4493, MIR4505, MIR4512, MIR4513, MIR4515, MIR4519, MIR4521, MIR4522, MIR4530, MIR4531, MIR4638, MIR4664, MIR4672, MIR4674,
MIR4690, MIR4706, MIR4716, MIR4727, MIR4729, MIR4733, MIR4734, MIR4754, MIR4757, MIR4766, MIR4999, MIR5087, MIR5091, MIR5093, MIR5188, MIR5194, MIR548AL, MIR548AW, MIR548H2, MIR548K, MIR549A, MIR5695, MIR5700, MIR5707, MIR5787,
MIR6083, MIR638, MIR6779, MIR6781, MIR6821, MIR6853, MIR7-3, MIR7-3HG, MIR7155, MIR759, MIR762HG, MIR7845, MIR7849, MIR7973-1, MIRLET7I, MIRLET7IHG, MIS12, MIS18A, MISO1, MITD1, MITF, MKI67, MKKS, MKLN1, MKLN1-AS,
MKNK2, MKRN1, MKRN2, MKRN3, MLEC, MLF1, MLF1-DT, MLF2, MLH1, MLLT1, MLLT10, MLST8, MLX, MLXIPL, MMACHC, MMP11, MMP15, MMP19, MMRN2, MMS19, MMUT, MNAT1, MNDA, MNT, MNX1,
MOB3A, MOB3C, MOB4, MOCS1, MOCS3, MOGAT3, MON1A, MON1B, MORC2, MORC3, MORF4L1, MORN1, MORN2, MORN5, MOSMO, MPC1, MPC2, MPDU1, MPHOSPH10, MPHOSPH6, MPI, MPLKIP, MPPE1, MPRIP, MPST,
MPV17, MPV17L, MR1, MRFAP1, MRFAP1L2, MRM1, MRM2, MRM3, MROH1, MROH3P, MRPL1, MRPL10, MRPL11, MRPL12, MRPL14, MRPL16, MRPL17, MRPL18, MRPL19, MRPL2, MRPL20, MRPL20-AS1, MRPL21, MRPL24, MRPL27,
MRPL28, MRPL3, MRPL30, MRPL32, MRPL33, MRPL35, MRPL36, MRPL38, MRPL39, MRPL4, MRPL40, MRPL41, MRPL43, MRPL44, MRPL46, MRPL49, MRPL50, MRPL52, MRPL53, MRPL54, MRPL55, MRPL57, MRPL58, MRPS10, MRPS14,
MRPS15, MRPS16, MRPS17, MRPS18A, MRPS18B, MRPS18C, MRPS2, MRPS21, MRPS23, MRPS24, MRPS25, MRPS27, MRPS28, MRPS30, MRPS30-DT, MRPS31, MRPS31P5, MRPS33, MRPS34, MRPS35, MRPS5, MRPS6, MRPS7, MRRF, MRS2,
MRTFA, MRTO4, MS4A1, MS4A3, MSANTD2, MSANTD2-AS1, MSANTD4, MSI2, MSI2-AS1, MSL1, MSL2, MSMO1, MSRB1, MSRB2, MST1, MSTO1, MT2A, MTA2, MTA3, MTAP, MTARC1, MTCH1, MTCH2, MTCO3P47, MTDH,
MTERF1, MTERF4, MTF2, MTFR1L, MTFR2, MTG1, MTG2, MTHFD1L, MTHFD2L, MTHFR, MTHFS, MTHFSD, MTIF2, MTLN, MTMR10, MTMR14, MTMR4, MTMR9, MTNAP1, MTOR, MTPAP, MTPN, MTR, MTRES1, MTREX,
MTRF1, MTRR, MTSS2, MTTP, MTURN, MTX1, MTX2, MTX3, MUC1, MUC12-AS1, MUC13, MUL1, MUS81, MUTYH, MVD, MVK, MVP, MX1, MX2, MXD1, MXI1, MXRA7, MYADM, MYB, MYBL1,
MYBL2, MYC, MYCBP, MYCBP2, MYDGF, MYEOV, MYG1, MYH10, MYH9, MYL12-AS1, MYL12A, MYL12B, MYL4, MYL5, MYL6, MYL6B, MYL6B-AS1, MYLIP, MYNN, MYO15A, MYO15B, MYO18A, MYO18B, MYO19, MYO1B,
MYO1C, MYO1G, MYO3B-AS1, MYO9B, MYOM1, MYOM3, MYORG, MYPOP, MYRF, MYSM1, MZB1, MZF1, MZT2A, MZT2B, N4BP1, N4BP2L2, NAA15, NAA16, NAA20, NAA35, NAA40, NAA60, NAB1, NAB2, NABP1,
NACC1, NADK, NADK2, NAE1, NAF1, NAGK, NAGPA, NALT1, NAMPT, NAMPT-AS1, NANOS3, NANS, NAP1L1, NAPA, NAPB, NAPEPLD, NAPG, NAPSB, NARS1, NARS2, NASP, NAT1, NAT10, NAT8, NBAS,
NBEAL2, NBN, NBPF1, NBPF25P, NBR1, NBR2, NCAPG, NCAPG2, NCAPH2, NCBP2, NCBP2AS2, NCBP3, NCDN, NCF2, NCKAP1, NCKAP5L, NCLN, NCMAP, NCOA2, NCOA3, NCOA4, NCOA5, NCOA7, NCOR2, NCR3LG1,
NCSTN, NDC1, NDC80, NDE1, NDFIP2, NDFIP2-AS1, NDOR1, NDRG3, NDRG4, NDST2, NDUFA10, NDUFA2, NDUFA5, NDUFA6, NDUFA6-DT, NDUFA7, NDUFA9, NDUFAB1, NDUFAF1, NDUFAF3, NDUFAF4, NDUFAF5, NDUFAF6, NDUFAF8, NDUFB1,
NDUFB10, NDUFB2, NDUFB3, NDUFB5, NDUFB6, NDUFB7, NDUFB9, NDUFC1, NDUFC2, NDUFC2-KCTD14, NDUFS1, NDUFS2, NDUFS3, NDUFS4, NDUFS5, NDUFS6, NDUFS7, NDUFV1, NDUFV1-DT, NDUFV2, NDUFV2-AS1, NDUFV3, NEAT1, NECAP1, NECAP2,
NECTIN1, NEDD4L, NEDD8, NEDD8-MDP1, NEDD9, NEIL2, NEK1, NEK10, NEK2, NEK2-DT, NEK4, NEK5, NEK6, NEK7, NEK9, NELFA, NELFB, NELFCD, NELFE, NEMF, NEMP1, NET1, NEU1, NEU4, NEURL2,
NEURL3, NF1, NFAT5, NFATC3, NFATC4, NFE2, NFE2L2, NFIA, NFIA-AS1, NFIX, NFKB1, NFKB2, NFKBIA, NFKBIB, NFKBID, NFKBIL1, NFKBIZ, NFS1, NFU1, NFX1, NFXL1, NFYB, NFYC, NGDN, NGLY1,
NGRN, NHERF1, NHERF2, NHLRC1, NHLRC4, NHP2, NIBAN1, NIBAN3, NICN1, NIF3L1, NINJ1, NINJ2-AS1, NINL, NIP7, NIPA2, NIPAL3, NIPBL, NIPSNAP2, NIT1, NKAIN1, NKAIN4, NKAP, NKAPD1, NKAPP1, NKD1,
NKILA, NKIRAS1, NKIRAS2, NKPD1, NKTR, NLE1, NLK, NLRC5, NLRP12, NME1, NME1-NME2, NME2, NMNAT1, NMT1, NMT2, NMUR1, NOAZFP, NOB1, NOC3L, NOC4L, NODAL, NOL10, NOL11, NOL12, NOL3,
NOL4L, NOL7, NOL8, NOL9, NOLC1, NOM1, NOP10, NOP14, NOP16, NOP53, NOP58, NOP9, NORAD, NOS3, NOSIP, NOSTRIN, NOTCH1, NOTUM, NOVA1, NOXA1, NOXO1, NPC1, NPDC1, NPEPPSP1, NPHP1,
NPHP4, NPHS1, NPIPB2, NPL, NPLOC4, NPPA-AS1, NPRL2, NPRL3, NPTN, NPW, NQO2, NQO2-AS1, NR0B2, NR1D1, NR1D2, NR1H2, NR1H3, NR1I3, NR2C1, NR2C2, NR2F1, NR2F2, NR2F2-AS1, NR2F6, NR3C1,
NR4A1, NR4A2, NR4A3, NR5A1, NR6A1, NRARP, NRAS, NRAV, NRBF2, NRBP1, NRDC, NREP, NRF1, NRL, NRSN2, NRSN2-AS1, NSA2, NSFL1C, NSG2, NSL1, NSMCE2, NSMCE3, NSMF, NSRP1, NSUN2,
NSUN3, NSUN4, NSUN5, NSUN6, NT5C, NT5C3A, NT5DC2, NTAN1, NTHL1, NTNG1, NUB1, NUBP1, NUBP2, NUBPL, NUCB1, NUCKS1, NUCLEOLIN, NUDC, NUDCD1, NUDCD2, NUDCD3, NUDT1, NUDT13, NUDT17, NUDT18,
NUDT3, NUDT5, NUDT6, NUDT7, NUF2, NUFIP1, NUFIP2, NUMA1, NUP107, NUP133, NUP153, NUP155, NUP188, NUP205, NUP214, NUP35, NUP37, NUP42, NUP43, NUP54, NUP58, NUP88, NUP93, NUP93-DT, NUP98,
NUS1, NUTF2, NUTM1, NVL, NXF1, NXN, NXT1, NXT2, NYAP1, OASL, OAT, OAZ1, OBSCN-AS1, OBSL1, OCEL1, OCIAD1, OCIAD2, ODAD1, ODAD3, ODC1, ODF2, ODF2L, ODR4, OGA, OGDH,
OGFOD2, OGFOD3, OGT, OIP5-AS1, OLMALINC, OMA1, OPA1, OPA3, OPRL1, OR7E14P, ORAI1, ORAI2, ORC2, ORC3, ORC4, ORM2, ORMDL1, ORMDL3, OS9, OSBP2, OSBPL11, OSBPL6, OSBPL7, OSBPL8, OSBPL9,
OSER1, OSER1-DT, OSGIN1, OSR2, OTUB1, OTUD3, OTUD4, OTUD5, OTUD6B, OTUD6B-AS1, OTUD7B, OTULIN, OTULIN-DT, OVCA2, OXLD1, OXNAD1, OXR1, OXSR1, OXT, OXTR, P2RX5, P2RX5-TAX1BP3, P2RX6, P2RY10, P2RY11,
P2RY6, P3H1, P3H3, P4HA1, P4HB, P4HTM, PA2G4, PABIR1, PABIR3, PABPC1, PABPC4, PABPN1, PACC1, PACRG, PACRGL, PACSIN2, PAFAH1B3, PAFAH2, PAIP1, PAIP2, PAK1, PAK2, PAK4, PALB2, PALD1,
PALM, PAM16, PANK3, PANK4, PANO1, PAPSS1, PAQR4, PARAIL, PARD6A, PARD6B, PARGP1, PARK7, PARL, PARN, PARP1, PARP10, PARP12, PARP14, PARP16, PARP2, PARP3, PARP8, PARP9, PARPBP, PARS2,
PARVB, PARVG, PASK, PATL2, PATZ1, PAWRP1, PAX5, PAXBP1, PAXIP1, PAXIP1-DT, PBK, PBLD, PBX1, PBX1-AS1, PBX2, PCBD2, PCBP1, PCBP1-AS1, PCBP2, PCBP4, PCCA, PCDHB10, PCDHGB4, PCED1B, PCGF2,
PCGF3, PCGF5, PCID2, PCK1, PCLAF, PCM1, PCMT1, PCNA, PCNP, PCNT, PCNX3, PCOLCE, PCSK6, PCSK6-AS1, PCSK9, PCYT1A, PDAP1, PDCD1, PDCD2, PDCD6, PDCD7, PDCL3, PDE4A, PDE4C, PDE4D,
PDE6D, PDE7A, PDE7B-AS1, PDE8A, PDGFB, PDHX, PDIA3, PDIA4, PDIA6, PDIK1L, PDK2, PDK4, PDLIM7, PDPR2P, PDRG1, PDS5A, PDS5B, PDSS1, PDSS2, PDXK, PDZD11, PDZD9, PEAK1, PEBP1, PECR,
PEDS1, PEDS1-UBE2V1, PEF1, PELATON, PELI1, PELI3, PELP1, PELP1-DT, PEMT, PEPD, PER1, PER2, PER3, PES1, PET100, PET117, PEX1, PEX10, PEX11G, PEX12, PEX14, PEX16, PEX19, PEX2, PEX3,
PEX6, PFAS, PFDN2, PFDN4, PFDN5, PFDN6, PFKFB2, PFKFB3, PFKFB3-AS1, PFKL, PFKM, PFN1, PGAM1, PGAM5, PGAP2, PGBD2, PGBD4, PGC, PGD, PGGT1B, PGK1, PGM2, PGM2L1, PGP, PGRMC1,
PGRMC2, PGS1, PHACTR2, PHACTR4, PHAX, PHB1, PHB2, PHETA1, PHF1, PHF10, PHF11, PHF12, PHF13, PHF19, PHF20, PHF20L1, PHF21A, PHF23, PHF24, PHF3, PHF5A, PHF7, PHF8, PHIP, PHKA1,
PHKB, PHLDA1, PHLPP1, PHRF1, PHTF1, PHTF2, PHYH, PHYHIP, PI16, PI4KA, PIAS2, PIAS3, PIAS4, PICALM, PIDD1, PIERCE1, PIERCE2, PIEZO1, PIGB, PIGBOS1, PIGC, PIGF, PIGG, PIGL, PIGM,
PIGO, PIGP, PIGQ, PIGT, PIGU, PIGV, PIGW, PIGX, PIGZ, PIH1D2, PIK3AP1, PIK3C2B, PIK3C3, PIK3CA, PIK3CA-DT, PIK3CD, PIK3IP1, PIK3R1, PIK3R2, PIK3R3, PIKFYVE, PIM1, PIM2, PIM3, PINK1,
PINX1, PIP4K2B, PIP4K2C, PIP4P1, PIP4P2, PIP5K1A, PIP5KL1, PIPOX, PISD, PITHD1, PITPNB, PITPNM1, PITRM1, PIWIL2, PJVK, PKD2, PKIG, PKM, PKMYT1, PKN2, PKNOX1, PKP4, PLA2G4D, PLA2G4E-AS1, PLA2G6,
PLAA, PLAAT3, PLAAT5, PLAG1, PLAGL2, PLAT, PLAU, PLAUR, PLCD1, PLCD3, PLCG1, PLCG1-AS1, PLCH1, PLCL2, PLD3, PLEC, PLEK, PLEKHA6, PLEKHA8, PLEKHA8P1, PLEKHB2, PLEKHF2, PLEKHG1, PLEKHG2, PLEKHG4,
PLEKHG5, PLEKHG6, PLEKHJ1, PLEKHM3, PLGRKT, PLIN2, PLIN3, PLK3, PLK4, PLOD3, PLPBP, PLPP6, PLS1, PLSCR2, PLSCR4, PLXDC1, PLXNB1, PMCH, PMEPA1, PMPCB, PMS1, PMS2CL, PMS2P4, PMVK, PNISR,
PNKD, PNKP, PNMT, PNN, PNO1, PNP, PNPLA2, PNPLA6, PNPLA7, PNPLA8, PNPO, PNPT1, PNRC1, PNRC1-DT, PNRC2, POC1B-GALNT4, POFUT1, POFUT2, POFUT3, POGK, POGLUT2, POGZ, POLA1, POLB, POLD1,
POLD3, POLD4, POLDIP2, POLDIP3, POLE, POLE3, POLE4, POLG, POLG-DT, POLH, POLI, POLK, POLL, POLM, POLR1A, POLR1B, POLR1C, POLR1F, POLR1G, POLR1H, POLR1HASP, POLR2B, POLR2C, POLR2E, POLR2F,
POLR2H, POLR2J, POLR2J4, POLR2K, POLR2L, POLR2M, POLR3B, POLR3D, POLR3E, POLR3F, POLR3G, POLR3K, POLRMT, POM121, POMP, POMT1, POMT2, POP1, POP4, POR, POT1, POU2AF1, POU3F2, POU6F1, PPA2,
PPAN, PPAN-P2RY11, PPARD, PPARGC1A, PPCDC, PPEF1, PPFIBP1, PPFIBP2, PPHLN1, PPIA, PPIB, PPID, PPIF, PPIG, PPIH, PPIL2, PPIL3, PPIL4, PPIP5K2, PPM1A, PPM1B, PPM1D, PPM1F, PPM1G, PPM1M,
PPOX, PPP1CC, PPP1R10, PPP1R11, PPP1R12A, PPP1R12B, PPP1R12C, PPP1R13L, PPP1R14A, PPP1R14B, PPP1R15A, PPP1R15B, PPP1R16B, PPP1R18, PPP1R21, PPP1R35, PPP1R37, PPP1R3B, PPP1R3D, PPP1R3E, PPP1R7, PPP1R8, PPP1R9B, PPP2CA, PPP2CB,
PPP2R2D, PPP2R3B, PPP2R3C, PPP2R5A, PPP2R5B, PPP3CB, PPP3CB-AS1, PPP3R1, PPP4C, PPP4R3A, PPP4R3B, PPP4R3B-DT, PPP5D1P, PPP6C, PPP6R1, PPP6R2, PPP6R3, PPRC1, PPT1, PPT2, PPT2-EGFL8, PPTC7, PPWD1, PRAME, PRAME-AS,
PRANCR, PRC1, PRCC, PRDM1, PRDM10, PRDM10-DT, PRDM2, PRDM4, PRDX1, PRDX2, PRDX5, PRECSIT, PRELID2, PRELID3A, PREX1, PRH1, PRH1-PRR4, PRIM1, PRKAA1, PRKAB2, PRKACA, PRKAG1, PRKAG2, PRKAR1A, PRKCB,
PRKCE, PRKCH, PRKCSH, PRKD1, PRKDC, PRKG1-AS1, PRKN, PRKRA, PRKRIP1, PRMT1, PRMT3, PRMT5, PRMT5-DT, PRMT6, PRMT9, PRNP, PROB1, PROCA1, PROCR, PRODH2, PRODHLP, PRORP, PROS1, PROSER3, PRPF18,
PRPF3, PRPF31, PRPF38A, PRPF38B, PRPF4, PRPF40A, PRPF40B, PRPF6, PRPSAP1, PRR11, PRR13, PRR29, PRR3, PRR4, PRR5, PRRC1, PRRC2A, PRRC2B, PRRC2C, PRRG2, PRRT1, PRRT1B, PRRT3-AS1, PRSS27, PRXL2A,
PRXL2B, PSAP, PSCA, PSD4, PSEN1, PSIP1, PSKH1, PSMA1, PSMA2, PSMA3, PSMA3-AS1, PSMA6, PSMA7, PSMB1, PSMB3, PSMB4, PSMB7, PSMB8, PSMB9, PSMC1, PSMC2, PSMC3, PSMC3IP, PSMC4, PSMC5,
PSMC6, PSMD1, PSMD11, PSMD12, PSMD13, PSMD14, PSMD14-DT, PSMD2, PSMD3, PSMD4, PSMD5, PSMD6, PSMD7, PSMD7-DT, PSMD8, PSMD9, PSME2, PSME3, PSME3IP1, PSME4, PSMF1, PSMG1, PSMG2, PSMG3, PSMG3-AS1,
PSORS1C1, PSPC1, PSRC1, PSTK, PTAR1, PTBP1, PTBP3, PTCD1, PTCD2, PTCD3, PTCH1, PTDSS2, PTEN, PTGES2, PTGES2-DT, PTGES3, PTGES3L, PTGES3L-AARSD1, PTK2, PTK2B, PTK6, PTK7, PTMA, PTMS, PTOV1,
PTOV1-AS1, PTP4A2, PTPA, PTPN1, PTPN11, PTPN12, PTPN14, PTPN18, PTPN2, PTPN22, PTPN23, PTPN23-DT, PTPN4, PTPN6, PTPN7, PTPN9, PTPRA, PTPRH, PTPRK, PTPRU, PTRH1, PTRH2, PTRHD1, PTS, PTTG1IP,
PUDP, PUF60, PUM1, PUM2, PUM3, PURA, PURB, PURG, PUS3, PUSL1, PVR, PVT1, PWP1, PWWP2A, PXK, PXMP2, PXMP4, PXN, PXN-AS1, PXT1, PYCR2, PYROXD1, PYURF, QARS1, QDPR,
QKI, QPRT, QRICH1, QSER1, QTRT1, QTRT2, R3HCC1, RAB10, RAB11A, RAB11B, RAB11FIP1, RAB11FIP2, RAB12, RAB18, RAB1A, RAB21, RAB22A, RAB26, RAB27A, RAB29, RAB2A, RAB2B, RAB30, RAB30-DT, RAB31,
RAB33B, RAB33B-AS1, RAB35, RAB35-AS1, RAB37, RAB3C, RAB3GAP1, RAB3GAP2, RAB3IL1, RAB40C, RAB4A, RAB4A-AS1, RAB4B, RAB5A, RAB5C, RAB5IF, RAB6A, RAB7A, RAB8A, RAB8B, RABAC1, RABEP2, RABGAP1, RABGEF1, RABGGTA,
RABGGTB, RABL2A, RABL2B, RABL3, RAC1, RACGAP1, RAD1, RAD17, RAD18, RAD21, RAD23A, RAD23B, RAD50, RAD51AP2, RAD52, RAD54L, RAD9A, RAD9B, RAE1, RAF1, RAI1, RALA, RALBP1, RALGAPA1, RALGAPB,
RALGDS, RALY, RAN, RANBP1, RANBP10, RANBP2, RANBP3, RANBP3-DT, RANBP6, RANBP9, RANGAP1, RAP1GDS1, RAP2A, RAP2C, RAP2C-AS1, RAPGEF1, RAPGEF3, RARA, RARB, RARG, RARS1, RARS2, RASAL2, RASAL2-AS1, RASGRP2,
RASSF3, RASSF3-AS1, RASSF4, RASSF5, RB1, RB1-DT, RB1CC1, RBAK, RBAK-RBAKDN, RBBP4, RBBP5, RBBP6, RBBP7, RBBP8, RBFOX2, RBKS, RBL1, RBM12, RBM14, RBM14-RBM4, RBM15, RBM15-AS1, RBM15B, RBM17, RBM18,
RBM19, RBM22, RBM23, RBM25, RBM28, RBM34, RBM38, RBM4, RBM42, RBM45, RBM47, RBM48, RBM4B, RBM5, RBM6, RBM7, RBM8A, RBMX, RBMXL1, RBP4, RBP5, RBPJ, RBSN, RBX1, RC3H1,
RC3H1-DT, RC3H2, RCAN1, RCBTB2, RCC1, RCC1L, RCC2, RCE1, RCL1, RCN1, RCOR1, RCOR3, RCSD1, RDH10-AS1, RDH14, RDX, RECQL4, RECQL5, REEP3, REEP5, REL, REL-DT, RELB, RELL1, RELT,
REPIN1, REPS1, RER1, RERE, RERG, RESF1, REST, RETREG2, RETSAT, REV1, REV3L, REX1BD, REXO1, REXO2, REXO4, REXO5, RFC1, RFC2, RFC3, RFC5, RFFL, RFK, RFT1, RFX1, RFX2,
RFX3, RFXANK, RGL1, RGL2, RGN, RGS14, RGS16, RGS19, RGS20, RGS3, RGS5, RGS9, RHAG, RHBDD1, RHBDD3, RHBDF1, RHBDF2, RHBDL3, RHCE, RHEB, RHEX, RHNO1, RHOB, RHOBTB3, RHOC,
RHOF, RHOG, RHOH, RHOQ, RHOT1, RHOT2, RIBC1, RIC1, RIC8A, RIC8B, RICTOR, RIDA, RIF1, RIGI, RILP, RILPL2, RIMOC1, RIN1, RIN3, RING1, RINL, RINT1, RIOK3, RIOX1, RIPK1,
RIPK2, RIPOR2, RIPOR3, RLF, RLIM, RLN3, RMC1, RMDN3, RMI1, RMI2, RMND1, RMND5B, RMP24, RMRP, RN7SK, RN7SKP114, RN7SKP141, RN7SKP168, RN7SKP175, RN7SKP192, RN7SKP193, RN7SKP4, RN7SKP9, RN7SL1, RN7SL121P,
RN7SL2, RN7SL371P, RN7SL473P, RN7SL521P, RN7SL525P, RN7SL672P, RN7SL684P, RN7SL692P, RN7SL774P, RN7SL832P, RNA5SP146, RNA5SP152, RNA5SP155, RNA5SP21, RNA5SP242, RNA5SP243, RNA5SP283, RNA5SP324, RNA5SP493, RNA5SP96, RNASE11, RNASE4, RNASE6, RNASEH1, RNASEH1-DT,
RNASEH2A, RNASEH2C, RNASEK, RNASEK-C17orf49, RNASET2, RND2, RNF10, RNF103, RNF103-CHMP3, RNF11, RNF113A, RNF114, RNF121, RNF123, RNF130, RNF138, RNF139, RNF139-DT, RNF141, RNF144B, RNF145, RNF146, RNF157-AS1, RNF166, RNF168
